Bradyopsia ORPHA:75374
Homo sapiens, Enrichr library Orphanet Augmented 2021

Set type: genes associated with a disease
Resource: http://www.orphadata.org/

Genes (102):
- CHRNA5 (cholinergic receptor nicotinic alpha 5 subunit)
- KCNJ14 (potassium inwardly rectifying channel subfamily J member 14)
- HSPA4L (heat shock protein family A (Hsp70) member 4 like)
- GPR137C (G protein-coupled receptor 137C)
- C1QL4 (complement C1q like 4)
- RBP3 (retinol binding protein 3)
- KBTBD6 (kelch repeat and BTB domain containing 6)
- PLCD4 (phospholipase C delta 4)
- H2BC15 (H2B clustered histone 15)
- EEF1A2 (eukaryotic translation elongation factor 1 alpha 2)
- DNAJC6 (DnaJ heat shock protein family (Hsp40) member C6)
- NUP155 (nucleoporin 155)
- CSPG5 (chondroitin sulfate proteoglycan 5)
- MCM8 (minichromosome maintenance 8 homologous recombination repair factor)
- NAT16 (N-acetyltransferase 16 (putative))
- H2BC26 (H2B clustered histone 26)
- RNFT2 (ring finger protein, transmembrane 2)
- KCNJ11 (potassium inwardly rectifying channel subfamily J member 11)
- B4GALNT1 (beta-1,4-N-acetyl-galactosaminyltransferase 1)
- LONRF2 (LON peptidase N-terminal domain and ring finger 2)
- C17orf75 (chromosome 17 open reading frame 75)
- ZSWIM1 (zinc finger SWIM-type containing 1)
- TBC1D31 (TBC1 domain family member 31)
- MAST1 (microtubule associated serine/threonine kinase 1)
- CLUL1 (clusterin like 1)
- TLCD3B (TLC domain containing 3B)
- GKAP1 (G kinase anchoring protein 1)
- MRPS30 (mitochondrial ribosomal protein S30)
- RGS9BP (regulator of G protein signaling 9 binding protein)
- CHAF1B (chromatin assembly factor 1 subunit B)
- DPF1 (double PHD fingers 1)
- XTBD1 (XRN2 binding domain containing 1)
- GGTA2P (glycoprotein alpha-galactosyltransferase 2, pseudogene)
- METTL6 (methyltransferase 6, tRNA N3-cytidine)
- MCF2L2 (MCF.2 cell line derived transforming sequence-like 2)
- FAM216A (family with sequence similarity 216 member A)
- FAM161A (FAM161 centrosomal protein A)
- C12orf60 (chromosome 12 open reading frame 60)
- SKA2 (spindle and kinetochore associated complex subunit 2)
- HLTF (helicase like transcription factor)
- SPTB (spectrin beta, erythrocytic)
- MEIOC (meiosis specific with coiled-coil domain)
- PPEF2 (protein phosphatase with EF-hand domain 2)
- MRPS23 (mitochondrial ribosomal protein S23)
- PDP2 (pyruvate dehydrogenase phosphatase catalytic subunit 2)
- PGAM5 (PGAM family member 5, mitochondrial serine/threonine protein phosphatase)
- SPTBN4 (spectrin beta, non-erythrocytic 4)
- MPHOSPH9 (M-phase phosphoprotein 9)
- GPR179 (G protein-coupled receptor 179)
- C15orf61 (chromosome 15 open reading frame 61)
- GRK4 (G protein-coupled receptor kinase 4)
- COX11 (cytochrome c oxidase copper chaperone COX11)
- EFR3B (EFR3 homolog B)
- AC007040
- CMSS1 (cms1 ribosomal small subunit homolog)
- ACBD7 (acyl-CoA binding domain containing 7)
- MRPL42 (mitochondrial ribosomal protein L42)
- B3GNT4 (UDP-GlcNAc:betaGal beta-1,3-N-acetylglucosaminyltransferase 4)
- AFG2A (AAA ATPase AFG2A)
- SSX2IP (SSX family member 2 interacting protein)
- PFKM (phosphofructokinase, muscle)
- PLA2G12A (phospholipase A2 group XIIA)
- SIM2 (SIM bHLH transcription factor 2)
- WDR62 (WD repeat domain 62)
- RSRC1 (arginine and serine rich coiled-coil 1)
- ZNF771 (zinc finger protein 771)
- TMEM38A (transmembrane protein 38A)
- ABCA17P (ATP binding cassette subfamily A member 17, pseudogene)
- RIMKLA (ribosomal modification protein rimK like family member A)
- RPL3L (ribosomal protein L3 like)
- TIMM50 (translocase of inner mitochondrial membrane 50)
- TMEM145 (transmembrane protein 145)
- SMIM45 (small integral membrane protein 45)
- RTBDN (retbindin)
- METTL2A (methyltransferase 2A, tRNA N3-cytidine)
- ZNF778 (zinc finger protein 778)
- L2HGDH (L-2-hydroxyglutarate dehydrogenase)
- MAPT (microtubule associated protein tau)
- TEX19 (testis expressed 19)
- RAD1 (RAD1 checkpoint DNA exonuclease)
- STRIP2 (striatin interacting protein 2)
- NANOS1 (nanos C2HC-type zinc finger 1)
- DEPDC4 (DEP domain containing 4)
- PALS2 (protein associated with LIN7 2, MAGUK p55 family member)
- RGS9 (regulator of G protein signaling 9)
- DUXAP9 (double homeobox A pseudogene 9)
- XRCC2 (X-ray repair cross complementing 2)
- H4C3 (H4 clustered histone 3)
- FEM1A (fem-1 homolog A)
- GNGT1 (G protein subunit gamma transducin 1)
- DFFA (DNA fragmentation factor subunit alpha)
- ZNF774 (zinc finger protein 774)
- MAPDA (N6-Methyl-AMP deaminase)
- RAD51C (RAD51 paralog C)
- MAFA (MAF bZIP transcription factor A)
- NBEAP3 (neurobeachin pseudogene 3)
- TMEM120B (transmembrane protein 120B)
- KHDC1 (KH domain containing 1)
- ABCB9 (ATP binding cassette subfamily B member 9)
- ANKRD20A3P (ankyrin repeat domain 20 family member A3, pseudogene)
- DNAH14 (dynein axonemal heavy chain 14)
- ACTR3B (actin related protein 3B)
